autosomal dominant distal hereditary motor neuronopathy 8
Drosophila melanogaster, Alliance of Genome Resources disease annotations

An autosomal dominant distal hereditary motor neuronopathy that is characterized by congenital, non-progressive, predominantly distal, lower limb muscle weakness and atrophy with variable severity that has material basis in heterozygous mutation in the TRPV4 gene on 12q24.11.

Identifier: DOID:0111215
Synonyms: autosomal dominant benign distal spinal muscular atrophy; autosomal dominant congenital benign spinal muscular atrophy; congenital benign spinal muscular atrophy with contractures; congenital nonprogressive distal spinal muscular atrophy; congenital nonprogressive spinal muscular atrophy; DHMN8
Parent terms: is a autosomal dominant distal hereditary motor neuronopathy
Evidence codes: IEA electronic annotation

Associated genes (2):
- iav (inactive): implicated via orthology, IEA based on TRPV4 (Hsa)
- nan (nanchung): implicated via orthology, IEA based on TRPV4 (Hsa)
